sarcoplasmic reticulum membrane
Sus scrofa, Gene Ontology annotations

The lipid bilayer surrounding the sarcoplasmic reticulum.

Identifier: GO:0033017
Parent terms: is a endoplasmic reticulum membrane; is a bounding membrane of organelle; part of sarcoplasmic reticulum
Child terms with annotated genes: junctional sarcoplasmic reticulum membrane (2); ryanodine receptor complex (2); phospholamban complex (1)
Aspect: cellular component
Evidence codes: EXP inferred from experiment; IBA biological aspect of ancestor; IEA electronic annotation; ISS sequence or structural similarity

Genes annotated directly (7):
- ATP2A2 (ATPase sarcoplasmic/endoplasmic reticulum Ca2+ transporting 2): located in, EXP PMID:30777856; IEA
- ATP2A3 (ATPase sarcoplasmic/endoplasmic reticulum Ca2+ transporting 3): located in, ISS; IEA
- FKBP1A (FKBP prolyl isomerase 1A): is active in, IBA
- PLN (phospholamban): located in, ISS; IEA
- RYR1 (ryanodine receptor 1): located in, IEA; ISS | is active in, IBA
- TMEM38A (transmembrane protein 38A): is active in, IBA; IEA | located in, IEA
- TMEM38B (transmembrane protein 38B): is active in, IBA

Genes annotated directly: located in, IEA (12):
CAMK2D, CASQ1, REEP5, CAMK2G, TRDN, SRL, ATP2A1, CAMK2B, SYNE2, CAMK2A, ITPR2, DMPK

Genes annotated directly: is active in, IBA | located in, IEA (4):
- KLHL41 (kelch like family member 41)
- FKBP1B (FKBP prolyl isomerase 1B)
- RYR2 (ryanodine receptor 2)
- RYR3 (ryanodine receptor 3)

Further genes annotated to more specific terms (1):
JPH1
